Autosomal dominant focal non-epidermolytic palmoplantar keratoderma with plantar blistering
Homo sapiens, Orphanet rare diseases and associated genes

A rare, genetic, isolated, focal palmoplantar keratoderma disease characterized by focal thickening of the skin of the soles, and often of the palms, associated with minimal or no nail involvement. Patients frequently present non-epidermolytic painful plantar blistering and, occasionally, subtle oral leukokeratosis or plantar hyperhidrosis.

Identifier: ORPHA:402003
Parent terms: is a Isolated focal palmoplantar keratoderma

Associated genes (1):
- KRT6C (keratin 6C): disease-causing germline mutation(s), PMID:21801157 PMID:19609311
